Relations of Homo sapiens DUS2 in curated interaction databases, through Pathway Commons

DUS2 interacts with A2ML1 (BioGRID) [PMID 35831314]; BCAR1 (BioGRID) [PMID 33001583]; DHTKD1 (BioGRID) [PMID 35831314]; EIF2AK2 (BioGRID) [PMID 18096616]; EPRS1 (HPRD) [PMID 15994936]; JUN (IntAct) [PMID 25609649]; KANSL1 (IntAct/BioGRID) [PMID 28514442, 33961781]; MYC (BioGRID) [PMID 36424410]; NECTIN2 (IntAct/BioGRID) [PMID 21988832]; PRKRA (BioGRID) [PMID 18096616]; RAF1 (BioGRID) [PMID 36244648]; SCRIB (IntAct) [PMID 23853584]; SMN1 (IntAct/BioGRID) [PMID 21900206]; SMN2 (IntAct/BioGRID) [PMID 21900206]; SNRNP40 (BioGRID) [PMID 37689310]; SSB (BioGRID) [PMID 35271311]; THUMPD2 (BioGRID) [PMID 35831314]; TK1 (IntAct/BioGRID) [PMID 21900206]; TRIM25 (IntAct) [PMID 23853584]; TRIM67 (BioGRID) [PMID 36215168].